# Hepatocellular adenoma

Organism: Homo sapiens
Source: Human Phenotype Ontology gene annotations

A benign tumor of the liver of presumably epithelial origin.

Genes with this phenotype in their diseases (19):
- ABCC8 (ATP binding cassette subfamily C member 8): MODY (ORPHA:552, very rare)
- APPL1 (adaptor protein, phosphotyrosine interacting with PH domain and leucine zipper 1): MODY (ORPHA:552, very rare)
- BLK (BLK proto-oncogene, Src family tyrosine kinase): MODY (ORPHA:552, very rare)
- CEL (carboxyl ester lipase): MODY (ORPHA:552, very rare)
- GCK (glucokinase): MODY (ORPHA:552, very rare)
- GNAS (GNAS complex locus): McCune-Albright syndrome (ORPHA:562, occasional)
- HNF1A (HNF1 homeobox A): MODY (ORPHA:552, very rare); familial hepatic adenoma (OMIM:142330)
- HNF4A (hepatocyte nuclear factor 4 alpha): MODY (ORPHA:552, very rare)
- INS (insulin): MODY (ORPHA:552, very rare)
- KCNJ11 (potassium inwardly rectifying channel subfamily J member 11): MODY (ORPHA:552, very rare)
- KLF11 (KLF transcription factor 11): MODY (ORPHA:552, very rare)
- NEUROD1 (neuronal differentiation 1): MODY (ORPHA:552, very rare)
- PAX4 (paired box 4): MODY (ORPHA:552, very rare)
- PDX1 (pancreatic and duodenal homeobox 1): MODY (ORPHA:552, very rare)
- PHKA2 (phosphorylase kinase regulatory subunit alpha 2): Glycogen storage disease due to liver phosphorylase kinase deficiency (ORPHA:264580, very rare)
- PHKB (phosphorylase kinase regulatory subunit beta): Glycogen storage disease due to liver and muscle phosphorylase kinase deficiency (ORPHA:79240, very rare)
- PHKG2 (phosphorylase kinase catalytic subunit gamma 2): Glycogen storage disease due to liver phosphorylase kinase deficiency (ORPHA:264580, very rare)
- SLC37A4 (solute carrier family 37 member 4): Glycogen storage disease due to glucose-6-phosphatase deficiency type Ib (ORPHA:79259, occasional)
- ZFX (zinc finger protein X-linked): intellectual developmental disorder, X-linked, syndromic 37 (OMIM:301118, 1/16)

Identifier: HP:0012028
Synonyms: Hepatic adenoma; Liver cell adenoma
Parent terms: is a Neoplasm of the liver
